Organism: Homo sapiens
Source: TFLink, small- and large-scale evidence (part 1 of 4)

Targets (12303):
C16orf46, MTOR, FBXO2, CFAP97D2, TRGV9, DPH7, SPATA31E1, POLR2E, PRORP, C19orf48P, SLC1A4, ARMH1, EIF3B, GH1, HDGF, SNED1, SELENOI, SMPD4, ATAD3B, GALNT1, GOLT1A, ABCB9, SP2, AIFM2, SLC24A1,
RUBCNL, SLC17A3, SUMO3, KRT78, RPS3, CASP1, LOC441493, ARFGAP3, NCBP2AS2, BSG, IRAG2, ZNF654, TMBIM6, STYXL1, NAP1L1, RIOX2, RNF5, CEACAM5, TRAJ32, DOK7, NOSTRIN, GRWD1, PWWP3A, MRPS22, DHRS13,
ZNF354A, ALG8, ADAMTS6, ITFG1, STK17B, EIF2B5, DNAL1, SPNS2, TESK1, PLEKHF2, DENND4B, FCRL3, SF3B4, PLAT, ACBD3, ITM2B, OTUD7B, IER3IP1, ATP6V0E1, SLC25A12, PDCD10, TMEM59L, TNC, YLPM1, CLDN6,
ACTR1B, BLOC1S5-TXNDC5, PDZK1, ABHD16B, ANKRD34A, KMT2A, ENOSF1, E2F3, OR14J1, TRAP1, ST6GALNAC4, PRDM2, PYCR2, HUS1, SEC24C, GGA1, BCL2A1, ILRUN, TRAJ48, CLBA1, KHDC1, C1orf54, MYO1C, NDUFAF2, CABIN1,
ATP2B1, TRIM47, RPL32, CACNA2D1, ANXA7, MMP9, RTP5, C17orf58, FBXW4, CWC27, TOMM6, WNK4, DOCK4, BMP8B, ATP5F1D, TSTD3P, PPM1B, SLC39A14, TPCN1, ACOX1, TLE4, IGLV5-45, PREB, RDH11, SEZ6,
SAXO2, ZNF511, SCARB1, CHMP1A, SAMHD1, NAT1, CLDN1, GVQW3, UPF3A, PLCL2, PCYT2, FAM43A, HSD17B6, PAX5, SOWAHD, TPRA1, RPSA, FBXO46, ATG13, LRP3, HEXIM2, PRKDC, CPZ, N4BP2L1, USE1,
THOC6, UBA2, ANKRD13D, PCK2, IRAK4, ZNF622, ZMYND8, FXR2, EWSR1, ING3, PTPRU, WDR59, TFR2, GAPDH, ELL, CELSR3, SIVA1, LOC400499, TEAD2, ANAPC11, PEDS1-UBE2V1, PSCA, ESCO2, FTL, FBXW2,
ZC3H14, TRAPPC10, CSNK1G1, MED13L, KDM3A, ASPM, PLCXD1, LCK, SLC17A7, PDRG1, SLC25A15, NLGN2, TRAF1, HHLA1, LSM2, RPS27, DEK, CD84, RFK, CNIH2, CCR6, ZDHHC9, TNFAIP1, ZNF853, IL18R1,
PRKCD, BTBD19, NPAS1, KIFC2, CCNO, AQP11, KANK1, UFL1, THOC1, TRBJ2-2P, PTPN18, PKHD1L1, VPS29, TMCC3, AGL, CHST11, EFCAB8, SESN2, NREP, NEURL3, EML3, FLT1, THBS1, SLC9B2, INPP5B,
CLCNKA, PRRX1, TRMT10C, ASAP1, ATAD2B, AP2B1, CTTNBP2, MTREX, HSH2D, MAP4, ZMIZ1, RPLP0, PTP4A3, SEMG2, TSACC, DUSP28, NIBAN1, KLHL11, CNTFR, PDE5A, RASGRP3, NFKBIB, GALNT12, NBPF26, SFT2D2,
ZGPAT, ZBP1, SLC25A36, MS4A7, RBBP9, ATXN7L3B, EARS2, PPM1J, RHEBL1, DYNLT2, PARP10, FAM222B, TMEM68, JUP, REL, PRKAA1, CLIC1, FAM120AOS, RTN4IP1, SLC39A3, PUM1, TAB1, MKS1, WDR93, RAB40C,
MRPL41, DLX3, GPI, DCAF6, MSL3, SRPRB, GALM, PAIP1, NAPA, ARHGEF7, PTCD2, DEF8, TOR1B, UQCC1, ZWINT, PCMTD1, TMEM109, TOR3A, FAN1, LATS1, ACY3, UBL5, LATS2, DERA, HUWE1,
AOAH, TUBB4B, C2CD3, GRIN2A, FPGT, MRPS27, DIAPH2, RAVER2, GAS2, POLRMT, HOXC6, ALKBH5, MIER1, EXTL3, PAFAH1B3, ZNF280C, TRIM65, TBX1, MRPL17, INPP4A, SLC71A1, MT1G, AGBL5, TCF7L2, MCRIP1,
DCANP1, TMEM33, ATF5, SYNDIG1L, TRAF3, FNDC3A, TNFRSF25, XPR1, NBN, SRSF2, KIF15, NIPAL4, LPIN3, NSL1, STXBP4, MXI1, MOSPD3, CETN3, TMEM121, IFFO2, NFKB1, AJAP1, CASP9, GSTO2, RAET1G,
C10orf143, EXOC6B, TRIM26, SNX27, HDAC9, ZBED8L, TRIM24, ARK2C, PLEKHA6, ZNF367, TRAJ53, NCR3LG1, DISP2, DNAJB6, FAM111B, CCDC24, UBQLN2, RHOD, BCL2L11, CNN2, EVI5L, MAPK12, SLCO2B1, CELA2B, TRAV2,
HIP1, LETMD1, CACNA1S, TOMM7, GNG8, FEN1, SLC25A35, KLF15, NARS1, ZNF708, GUCY1B1, C2orf42, HNRNPH2, MRPL30, TRAC, GNB1L, ANKRA2, INAFM1, ULK1, HNRNPAB, ASIC3, DNTTIP1, EMB, PLBD2, TLR5,
CLEC19A, TLR6, RAB23, CREB3L3, MAPK11, RABGEF1, YWHAG, RWDD3, USP19, CEP43, SMARCD2, PEX10, ESPNL, UST, ERMN, C10orf55, MLIP, IGLV4-3, S100Z, SYNJ1, FAABTP, AAR2, TNF, REPIN1, FAM220A,
SELENOH, VSIG8, MICAL1, DDX41, POLD1, CREB5, ATP8A1, CAPRIN2, MEAK7, VPS45, TRAPPC12, CLASRP, IGLV4-69, POLR2M, SAMD15, MEF2B, RASSF8, ZNF177, TRIM59, NUP37, XRCC5, FXR1, TRA2A, BTN2A2, FJX1,
MARCHF9, MARF1, UNK, MTMR4, TUBGCP4, CCR7, CLK3, ELOVL3, MYO16, PRSS12, NDUFC2, MARCHF2, COPS3, ZNF316, SPG21, UPK3A, CCDC117, LAT, CKLF, CHMP7, CD55, MAPKBP1, RAB21, USHBP1, ARHGEF39,
ZNF565, ZC3H12C, CRYBG2, SMKR1, CD63, BBS12, INSIG1, PPM1A, BHLHE40, TLR9, C6orf132, SAP30L, ISX, TTC19, PSD, ANGEL1, ABHD12B, WDR54, IFT25, H3-3A, PSMD1, SMIM19, EHD4, TARBP1, SUGCT,
SLC22A23, DESI2, FAM156A, DEDD2, JAK1, BCL9, CDON, C5orf47, HDIP1, TSHR, DNAJB14, RNF41, SS18L2, PARVG, GPD1, NOP56, SAG, TFDP2, LYL1, P4HTM, SPATA32, HCN3, DDB2, CRX, ELK4,
KIAA1614, RIC1, AMZ2, CCNI2, CADM1, TIGD3, MARCHF7, MPZ, EIF1AD, TMUB1, METAP1D, SCO1, ARHGAP30, CLSPN, HYPK, PCMT1, HNRNPR, PPP1R16B, MYCBP2, NOC4L, GLB1L2, NUDT2, DLL4, PEAK3, PSMA2,
DNAJC6, RIBC1, KRTAP25-1, BNIP3, MZT2A, TEX52, L3HYPDH, TACC1, MED11, MEMO1, PBRM1, TM7SF3, LTB4R, TRAJ33, TMSB15B, TBC1D24, INHBE, MTIF2, CTTNBP2NL, STAG3, IPO5, SLC6A20, DERL1, ZNF396, ARSD,
PTPRC, KDM4A, PDXDC1, ZSCAN31, ATP8B4, CIP2A, EFCAB7, TIGIT, KCNH4, ALKBH1, ELK3, BTNL9, SINHCAF, CEP89, DENND5B, TIMM10, SPRTN, USP41P, NCAPD3, CCDC66, COMMD5, NDUFS1, RPL19, COMMD8, CA11,
ZNF506, ZC4H2, TCL1A, COMMD3, CDKN2C, ZSCAN23, ZSCAN29, KIF2C, PAPOLG, DEPTOR, HAT1, POLA1, BCL9L, HIPK1, ABHD2, TTC7A, CLDN12, IGKV3-20, PIF1, CYP4V2, ADGRE1, TOP3B, NAXD, TBX19, PARN,
BST2, SHLD2, XAB2, CAMK1G, RNF32, VEZT, SKIDA1, CD68, DNAL4, ABCF3, PGK1, ZDHHC2, EOLA1, GLT1D1, EDN1, KIAA0319, SART3, ALKBH6, CLIC4, AKIP1, ZNF501, TMEM184A, DARS2, HTR1E, SPICE1,
FZD5, EXOSC3, RPL22L1, ATP6AP2, ZNF26, INCA1, POLI, ZNF718, ITFG2, PNMT, PECAM1, IL2RG, STARD7, TRAJ16, CISH, PIK3R3, ASH2L, TMPRSS6, ZNF20, ZFX, SH3BGR, CD38, ITPRIPL1, SLC26A6, SLC5A6,
GNAS, KDELR2, CD1D, AP3B2, EFNB2, SREBF1, RNF168, ZNF608, TSFM, LIME1, RSPH1, LONP1, TMEM161B, TCOF1, PABPN1L, TMEM9B, RNF111, CAPS2, SRRM1, NCOA4, SRP9, MRPL47, MIS18A, HAUS7, SURF1,
RADX, SIRT2, ERI2, U2SURP, TBC1D20, CTBS, RGS9BP, SOWAHA, CD27, H2AZ2, ATP11B, MAGEF1, ABHD14A-ACY1, CPEB3, SERBP1, SLK, CCDC112, RARS2, RHOBTB1, SIRT4, DEAF1, KAT8, ZNF121, TAF8, PROCA1,
ACYP1, CDAN1, SACK1E, LSM4, RPS19, ANKRD36C, USP12, SPATA33, GPR107, ANKRD40, ANAPC5, ARV1, UBE2W, GNG13, NXF1, FSIP1, SLC38A7, PTK7, ZC3H12A, TUBB3, GLTP, C17orf100, ADGRL1, PARM1, PTGES3L,
PDK4, WIPI2, ELMO2, PFKP, POLM, TMEM38A, GALNS, ZNF362, SF3A3, FAAP100, PDCL3, CTXN1, C1GALT1, PELP1, SPAG8, PRR13, RNF141, PRAME, S100A11, VPS9D1, CUTC, PEBP1, PIAS3, SLC43A1, ARHGAP42,
RNF214, DQX1, BAZ2A, IL10RA, TRABD, TBC1D12, DGKH, TPI1, HAS2, CFAP119, ARIH2, NAE1, GIGYF2, CD69, CNPY4, SLC38A9, INSR, PNOC, SRP68, DENND2B, FBXO3, HSDL2, SERTAD2, IL3RA, IPCEF1,
MLLT10, SEC23B, RRP9, PRDM10, MAP3K8, MAB21L4, ZNF572, GORASP1, MROH1, PROSER3, CCDC71L, CBX1, ZNF746, VWA7, SCML2, ZNF227, GON4L, UNC50, IMPA1, PEX13, ARIH1, DPY19L1, ZSCAN25, RBM15, SLCO3A1,
BLTP3B, AP4B1, GMEB2, PLK4, PHF21A, CFAP53, TACC3, CASP6, ZSCAN20, WDPCP, DOLPP1, PIN4, TRAJ24, ZNF697, HSF1, METTL2A, IGLV3-25, UTS2R, SUGP2, RAD51C, DIMT1, PRDM11, IRF4, DMC1, DDX39B,
TYW3, COG8, TM2D1, NR1I2, SLC60A1, TOE1, PPM1L, MB21D2, ARHGAP31, SVBP, SIRT6, ZNF395, RPN2, LXN, CCNK, SAXO6, CACTIN, EPN1, RBSN, GPR152, INO80D, DHCR24, CD300LB, PTTG1IP, SIGLEC6,
PDZD4, OR13J1, HAVCR2, RRAD, HHAT, LIPT2, PBX1, GOLGA1, TPST1, CLINT1, CLDN9, MAGEE1, ARPC2, TOP2B, RALGAPA1, PITRM1, SLU7, EAPP, FLNA, DNAJB9, MBD5, RHBDL1, HSPA4, ZDHHC18, CCDC127,
PLK1, GMIP, FOXN4, CCT4, DOCK7, SGF29, PVR, FRMD8, GPRIN2, XKR4, ARID3C, UQCRQ, NSMCE4A, EPC1, IGF2BP3, PEX39, ZNF581, AHCTF1, MTERF4, POLR2G, PPARGC1A, PCGF3, FANCL, DIXDC1, ESCO1,
KIF6, IGKV1D-8, PPARA, HEBP2, MRPL24, PRCD, MED26, TBC1D23, TRAJ57, USP6NL, PLXND1, SEC11C, SNAI2, MYCBPAP, PJA2, VPS52, NAIF1, PAOX, MILR1, FAM227A, ZFP3, NOPCHAP1, ZNF787, ZBTB34, RNF19B,
CXCR6, GOT2, SNAPC2, CD244, CCSER1, DNAH3, BIRC3, CYTH2, ARSJ, AIMP2, TARS2, KTI12, ADGRG1, CHKB, ARB2A, FAM120C, TDG, TAMALIN, MTUS1, BMAL2, C9orf43, WDR82, SLC39A6, PXDC1, SNX32,
HPS4, MCC, ACSL5, SMIM36, ZNF83, TBC1D8, SLC2A11, MORF4L1, NUDC, CACNB3, RPF2, DNAJC13, ATP11C, POLR3GL, NDUFAF7, MYO1B, PNPO, CACNB2, SCD5, SRP14, ACADM, FGF8, CORO7, SNX25, ENO2,
PARVB, ZNF337, RPL26, RABGGTA, BRD4, SATB1, DCLRE1C, NINJ1, TACSTD2, FRY, PRPSAP1, ANLN, CYBA, R3HDM1, PPA1, SNX19, GOLPH3L, TRGV11, GORAB, ZNF264, POGZ, CCDC32, UBTF, ADRA2B, HELQ,
MICAL2, ZFAND3, RTTN, CCDC7, BMPR2, TRAJ41, POT1, DST, FNTA, BGLAP, KLC2, PSMG2, HINFP, CDK11A, TMBIM4, WDR35, MAMSTR, GALNT14, SDK2, ERGIC3, ADGRG5, DCUN1D4, FRMD4B, SEC16A, WDR74,
EEF2K, HMGCL, NCOR2, EIF4EBP2, SPTBN4, SNRK, CMTM2, CDK14, ANAPC13, TCEA2, TRNT1, XTBD1, MACROD1, MGAT2, ELOVL5, KATNA1, ARMC8, IDUA, ABLIM3, MAD2L1, HIGD1B, LSM14B, PTK6, GNL1, WAC,
CKAP5, FIGNL1, NECTIN1, POLN, ITIH1, ZNF677, KPNA2, PNP, MFAP4, CCDC38, TES, PANK3, ADGRA3, VILL, ARMH4, PKN3, C1QL4, PIWIL2, DACT1, CYP27B1, RMI2, ANKRD24, CCL17, TFE3, KLHL28,
SFT2D3, PLA2G4B, LIN7C, TIGD2, LVRN, ADK, ADIPOR2, WASHC4, PRIM1, TAF6, RANBP9, DLX1, KIF11, BORCS7-ASMT, ZSWIM6, LCE1A, LSM14A, NAMPT, TBXT, STOML1, CDCA5, CYB561D2, ARHGAP15, INPP4B, PSMD10,
TYW1B, ARRDC2, NIPBL, TOMM40L, METTL4, ZNF345, BTBD1, NCAPH2, LDHB, TIMM29, MXD4, TWF2, MAP3K21, DNAJB1, DNM2, RGL4, HERPUD1, R3HCC1L, CCNJ, CC2D1A, YPEL4, RPS8, COG3, HSPA5, ARIH2OS,
SLC25A11, ZNF561, TRAJ31, TMEM130, HOXA6, SBK3, TM2D3, VWC2, FOLR3, KDM7A, PLIN5, PDIA3, SLC25A25, ARHGEF28, APBB1, ZC3H8, LILRA2, AKAP7, METTL23, TSLIG3A, MAD2L2, MREG, FARP1, SOST, WDR47,
ACTMAP, GCSAM, CYSRT1, VPS18, TRIM34, RPS6KB1, PTOV1, ANAPC10, STT3B, PARP9, SHFL, CTDSPL2, GDAP2, RFX1, PMS1, DRAM1, DUSP7, PPEF1, PERCC1, YJEFN3, CYRIB, LRP12, ZNRF2, CEP68, C8orf58,
NGFR, TBL2, ERICH1, PHF13, UQCRC2, GNAL, GTF3C6, TSPAN9, GPR35, ADGRE3, S100A13, POP4, TMEM106A, ZNF24, MOV10L1, NR2F2, DDX47, FTSJ1, MRPS7, AANAT, ACOT7, GALNT5, ATAD3A, NRP1, SUPT5H,
CCL15-CCL14, HOOK3, NT5C, EED, TSPAN33, SEC23IP, IMMT, CYP39A1, ETAA1, TMEM87B, REX1BD, GUCD1, PERM1, FAM216B, MASTL, TUBA4B, LNPK, SFTPB, TCEAL1, FNDC5, ZNF732, NDST3, TBC1D1, MED31, H2BC17,
EDC3, RBBP8, ZNF644, HSPA6, SEC61G, TSPAN1, WAS, PAK2, LIMK1, MORN2, PGS1, TMED1, POGLUT1, GPKOW, PANX1, SNAPC5, RTKN, HYLS1, SLC9A7, PPP2R5E, NPL, FBXO27, MED10, ISCU, SLC34A3,
ST18, CTNNA1, STMP1, RNF213, FEM1B, PGAP1, RBM19, MAP3K1, EIF2D, H6PD, HMGN2, DR1, CRYAB, RASSF6, SNRPA, EPOR, ABCC4, FBXL17, TRAJ22, ZNF583, ISCA1, GOLGA3, UEVLD, VWA5B1, PLXNC1,
BRCC3, PNKD, NEMP2, PIM3, QSOX1, ANKRD46, GATB, GSDME, C1QBP, TRIM44, CGRRF1, LMNA, TMEM121B, ZC3H13, SLMAP, LEO1, MLST8, CLTCL1, LMCD1, TNRC18, PSD4, KIF1B, PPM1F, RASA3, CFP,
KIF20B, KALRN, CORO1C, DAG1, ZSWIM9, LRRC58, SLC16A10, TAX1BP3, LAMP3, FRMD5, SLX4IP, ZNF782, ZNF518B, PCBD1, PLAAT3, ACER2, EIF1B, RTN3, NAA40, MAPKAPK3, TRMT1L, IDH2, DDX21, TRMT2B, SLC27A2,
TRBJ2-1, SLC71A3P, FOXJ2, VPS35L, ZNF570, ARPC5, PPM1M, C15orf61, FCGR2A, MDC1, ZBTB39, AHCY, TMEM223, RBM20, NEK3, UXT, SELENOM, GATAD2A, GREP1, RAB33B, SLC16A9, XPOT, NDUFAF8, HDAC11, H2AC18,
TRAJ20, CYP51A1, CBFA2T2, EHD1, HIPK2, RNGTT, SCP2D1, KCNIP2, H2BC9, MPC1, GAB3, BRD8, TRIM38, NOP9, GRIN2C, CDNF, TEX9, GET4, CRLS1, IL17B, SFR1, COMMD6, PHF20, IGLV9-49, CCDC171,
USP1, MRPL22, AVL9, BTBD6, CAPN1, ZNF480, PHF1, NTRK2, YIPF1, PNKP, ANKRD16, CHID1, ZNF579, RNF181, DLAT, RPL29, HEXD, POPDC1, UBAP2, RAC1, FBXL7, MRPL10, PIGQ, DOK2, MMS19,
BTBD10, CCL25, FCRLA, LOC645967, MIER2, TMEM14B, TTC9C, OASL, CFAP410, TMEM268, ZNF547, PIERCE1, C21orf58, CHLSN, CFAP20, ZC3HC1, ZDHHC6, ENOPH1, TRBJ2-5, COL4A4, SEMA7A, RCE1, USP15, STYK1, TNFAIP3,
ADSS2, TRIO, SHB, FAM174B, TBC1D10C, ADISSP, EFHB, COQ5, HILPDA, BCKDHA, RCL1, TRAJ27, LAGE3, C8G, FLOT2, PHF7, LMF2, PRPF39, ZBTB3, ZNF586, LIMD2, RBMX, ZNF843, MYCL, RPEL1,
NDRG1, FHOD3, SH3GLB1, PPP3CA, RIMS2, GOLIM4, CKS1B, IRF2BPL, LANCL2, HMGB1, NFKBIL1, FKBP14, SH3KBP1, SPIN4, AKAP17A, ARMC1, ERAP1, PRRC2C, FAM174C, AQR, LSM1, APOBEC3C, CELSR1, CYP2E1, DNAH14,
TP73, C15orf62, ARID4B, SNN, ITPR1, KSR1, CDK7, BEST2, ZCCHC7, MAFG, HMGCS1, L3MBTL3, BAZ1B, SLC4A2, ESPN, BLCAP, CHRNA4, CPA4, ZNF106, ACAD9, CDKL3, EAF1, FAM3C, ZNF382, GNAT1,
FHL1, HNRNPU, CCL3, SLC25A1, DNAJC28, OTUD4, ANKMY2, MAP3K12, MYO1E, MOB1A, SPMIP4, ABCA5, S100A9, DYDC1, CLEC4D, NT5C3B, SKA1, RHOB, REEP5, GNPAT, DCDC2B, TICRR, CFAP70, ALX1, ALG1,
CRYL1, INTS11, CEP170, TTPAL, PYCR3, MAGED2, ITPRIPL2, GNGT2, ZNF830, MAB21L3, CHCT1, PCP4, RHOG, GPR15LG, CD300A, ANKRD28, RAB8A, MYOF, CACNA2D4, FUT6, WNT2, SYT8, RAB13, TNPO2, PCNX4,
STAP1, YDJC, CISD3, PFAS, SRRT, VSNL1, CCT6B, HSPA1B, ARID1B, MRPL12, MED19, HARS1, PEAR1, UBE2N, WDR62, NME7, SMDT1, TRIM39, AGFG2, RCAN1, PSMB8, SPR, RPS10, GARS1, SEPTIN4,
CD24, AFF3, PRRC1, DSTYK, UBE2H, USF1, DEPDC7, AP5B1, RHOH, USP16, CCDC47, ZMYM2, LARP6, KLF16, EXOSC5, YIPF3, SPA17, NDUFAF4, IFNGR1, MARCHF3, RAB37, SDCBP, CHD7, RAB40B, RHCE,
ZNF594, PNRC2, REPS1, CNBP, TRAJ6, WFDC3, ANKRD23, MRPL19, TRIM2, B3GLCT, WBP1, ENTPD6, PRPSAP2, ASB1, ZSCAN9, SGCB, NR0B1, GTF3C3, TXNIP, TSPAN14, TMEM229B, HS2ST1, CHURC1, PAPLN, PHF20L1,
TRAM1, CRIM1, NEIL1, MYPOP, FBXO38, TMED9, ZNF692, FARSB, KATNAL1, MAMDC4, CCDC102B, NDUFA6, CENPK, VGF, RCN1, CSF1, TMCC1, SECISBP2, KANSL1, PIM2, DNAH1, AREL1, TOMM34, PDHA1, XPNPEP3,
SLC16A13, CLUL1, TMEM87A, POLR1G, FARP2, SLC31A2, SCAND1, MCL1, TRAJ37, LHCGR, DENND2D, TAGLN3, PLPP4, CST8, HINT2, CCNH, DARS1, APTX, IFI35, IMP4, AKAP6, NDUFC2-KCTD14, EXOC7, TMEM64, LMF1,
CYP20A1, PURG, PSENEN, KIAA2012, INSIG2, PARP6, SLF2, PLEKHG4, HEY1, CALM2, CENPQ, VPS4B, SLC47A2, PTGS1, CHMP2A, NCBP2, ADAMTS14, SUCO, GOSR2, NPBWR2, ZGRF1, ZNF423, ZNF488, CDC42SE2, RHOT1,
OSBPL3, CHTF18, MTG2, IL17REL, WDFY4, SLC10A7, TOMM70, VRK3, WARS2, TMEM25, COG1, RAB43, MCTP2, SLC6A9, STX5, ORC6, ALAD, FYCO1, ARSB, SEPHS1, BBIP1, PLSCR1, PLAUR, UBR2, SLC25A22,
MOGS, STIM2, DRC8, CHST3, RRAGD, GATA4, ACTR3, GUSB, CENPM, MCM8, CAPN7, ENPP5, MCIDAS, JMJD6, SLC39A7, OGFR, NUS1, SYTL1, RIPOR2, PPIG, ARMCX4, HRK, HCN2, JOSD2, BCAS3,
METTL3, KHDC4, FXN, ZNF785, ARRDC1, BCL6B, C20orf141, VAC14, CSTF2, LRRC47, ASF1A, NAV2, MPND, SH2D7, MICOS10-NBL1, SPIRE1, ERP29, ZNF691, LAX1, GAK, TNFRSF21, RUNX2, DNAJC3, MFRP, TUBD1,
TMEM200B, DNAH5, ZNF714, MON2, TMEM53, CEACAM20, PDCD6, GOLGA2, RNF103, NFYC, ASMTL, RASL10A, C9orf85, RPLP2, IRAK3, C1S, EIF4E2, KPNB1, DDX18, FAM13A, DPF2, ZNF416, CALR3, SNRNP27, IFITM3,
TRPT1, LGALS9, SYVN1, SELENOT, FLI1, GMPPA, ADD3, RRAS, SELENOO, ZFP36L1, RPL8, NCAPG2, ZNF25, RPS7, AP1S1, CARS1, SPOCK3, ARL6IP4, NPHS1, CHKB-CPT1B, CDC45, ZNF687, FGR, ING4, TDP1,
NOL4L, LAMB3, WDFY2, MECR, IGLC7, FADS1, UBE2I, SV2B, TCP11L1, REXO5, GHDC, CCDC59, UTP4, RTCA, APRT, CHD3, UCN2, LIN52, RAP2C, AGO1, POLG2, LRTOMT, LILRB1, OAZ3, SSB,
FAH, CLPTM1, BCOR, FKRP, IGSF9, SLC39A4, TNFRSF1B, TPK1, PDPR, DHRS7B, NAB2, FGFR1OP2, GIT1, ENPP4, MTFR2, VEGFA, C15orf40, KAT2A, AXL, CTBP1, SCIMP, SYNGR3, MMUT, MLH3, C1QTNF8,
DNM1L, PROC, P3H4, ICA1L, RRP12, C3orf80, GATD1, REV3L, ERICH4, NPM1, ACO2, SH3TC1, ANKRD22, RAB9A, GALR3, C1D, MPRIP, FCAMR, ELOA, ZDHHC24, SMARCA2, STPG1, GDF9, IL10, KIAA1671,
ZNF256, PRPF19, GLB1L3, SYK, GPR6, BAHCC1, RCC2, PIEZO1, IPO11, IPO9, RBM12, JUND, IQCK, CNDP2, BICRAL, TBP, CTNNAL1, ZNF844, SEC22C, M1AP, TIGD6, PIN1, TTLL9, TAGLN, LITAF,
PTER, BTBD2, C9orf72, NRG2, KLF6, COX14, STRAP, POU3F3, PIP4K2C, MED9, SFT2D1, TRIM45, DBNL, WDR18, TM9SF4, ACOX3, RWDD4, ZFYVE19, RCBTB2, MDM2, FHIP1A, PRELID2, KRT40, CPNE2, NRL,
RBM22, CFAP184, OVOL3, PLAA, ANO6, CDK4, IFT70A, HBP1, P2RY10, CEACAM1, AGPAT5, CCT6A, SUMO2, USP36, MFSD6, MGRN1, ZNF22, ATG9A, STRA6, EMP2, CRB2, TAFAZZIN, NIT2, NR2C2, MT2A,
COL4A1, CCDC30, RIN1, CYB5R5, NDUFA3, KARS1, SPO11, FBXO11, GOLGA8B, GLT8D1, ZNF341, NR4A1, CEPT1, MIPEP, ITM2A, STARD8, PDSS1, OCIAD2, DNAJA3, LASP1, SEMA3B, CABP1, SBF1, API5, COG4,
TLE3, DYNLT1, TPSAB1, AP4E1, OTOP2, SUPT20H, FUCA1, NPR1, SLC27A5, TFAM, MGP, CA2, AK9, RSL24D1, PLTP, ADIG, DAB2IP, RPL39L, TMEM128, AKR1B1, ICAM3, WASL, SGSH, TMTC2, CTPS1,
MPDU1, PDLIM1, TMEM50B, RUSC1, CHMP6, DEGS2, RHNO1, CSMD3, CYB5A, EDEM2, WDR38, CNST, SERPINB2, RPTOR, SSNA1, STRN4, ZNHIT1, LTBP3, UBE4A, IGKV2D-40, VDAC3, MAPT, ALYREF, GPR15, C4orf36,
DEMA1, ARRB1, LAPTM5, PCID2, CFAP36, LDHAL6B, SNAPC3, MLLT1, ARNT2, INVS, EPG5, MINDY1, DTD2, RAB3A, HSPE1-MOB4, GRM4, ASCL1, ETV6, POLD4, TM9SF3, KLHL20, LAP3, ANKRD44, COQ4, CC2D2B,
UBQLN4, RPL18A, TCIRG1, AMN1, EIF4G1, POMGNT2, USP21, NID2, PAQR4, ALKBH2, NR2F1, NUP214, NHP2, CFAP44, CD8A, YKT6, JAG1, FRMD7, CBFA2T3, PWP1, SNURF, ODR4, RPS15, ARHGEF6, LRP4,
CASP5, EEF1B2, FASTKD1, SLC15A3, KLHDC3, ADCK5, LRR1, MINDY2, H3C1, RSPH6A, DNAJC11, MOCS2, ST14, IRF1, SMPD3, CCDC167, ST8SIA5, BIVM, CHP1, CCL5, ZNF280D, CENPW, ARHGAP44, SGO2, PPP2CB,
IGLV5-52, SPEG, ARID5B, LIMD1, MDS2, MAPDA, NFE2L2, ERLN, SLC4A11, PDE4DIP, TMEM177, TIFA, TTLL1, BCS1L, NAGPA, TMBIM1, AQP5, EIF2B1, EPPK1, ACTR1A, MSANTD2, MPEG1, ZNF7, CCNB1IP1, ZNF84,
PSMG1, CCDC169, UBP1, JKAMP, MYO19, ATP6V1E2, SFXN4, DYDC2, TAS1R1, PES1, GLI3, H2AC21, PAIP2B, DCXR, TTLL3, STON1, ELF2, PDCD4, PDE8B, DLL3, MED29, NCKAP1L, UPF1, LAMP1, INO80E,
CCL22, S1PR4, CNR2, PALM, CDK18, INO80, RNF150, PARP3, MISFA, INPPL1, POLDIP2, PEX2, ZBED5, PFKFB1, TTPA, NOTCH1, YIF1A, MRGPRX2, TMEM200A, FXYD6, PPP6C, CDC123, CHCHD6, PAN3, APOBEC4,
ARAF, TSC22D4, CX3CL1, LRRC43, AP1M1, PCNX3, GSDMD, MXD3, HELZ2, MEPCE, GHRL, VCF2, DDX3X, TMEM138, PRELID3B, SEC24A, TSGA10, LRP6, IGHJ6, RPGRIP1, ADPRS, CANX, SCN4B, SCCPDH, ZDHHC14,
UBQLN1, UTP11, HNRNPUL1, SH3TC2, STAG2, CTNNBIP1, SLC35H1, ZC2HC1C, EXD2, MYO6, GNLY, ZNF518A, XPO1, CLASP1, MORN1, TRMT6, LRP11, INSC, SUOX, LHPP, ZC3H10, CLOCK, RAPGEF2, PKD1, DGKG,
LRRC8C, PIBF1, XRCC6, ZNF555, SARS1, NDUFAB1, DPEP1, PABPN1, ZNF70, PYGO2, CDK1, PFKFB4, SEPTIN9, LCN15, EGLN3, ENO3, UCHL1, CEP290, NUP107, CEP85, EIF4H, IFI16, GPSM3, GOLM2, PTEN,
MRPL38, PNPT1, OSCAR, GMNN, FCMR, TANK, CENPU, DDX19B, ACSBG1, C16orf54, KISS1R, AKT2, IL6R, NECTIN2, PKIB, ZNF584, EIF2AK3, SDHB, SNX20, HIGD2A, JCHAIN, GATA3, CD28, ARFGEF1, TRAPPC5,
YTHDF3, ZNF33A, CRIP3, SLC36A4, TMEM63A, RASSF2, MAPK8, FBXL16, TAF12, ABHD11, ATP5MF, COL20A1, MYO3B, JUN, GPATCH8, ARHGEF17, UCHL5, CTSH, RAB11FIP4, SLA, MTHFD1, ERAP2, NDUFB5, CD34, C12orf60,
PPP1R1B, SPAG16, CXXC5, HACD4, COCH, DEGS1, RNF114, SGMS2, GGT6, ZSCAN21, CDCA4, PLGRKT, CHMP2B, LAMTOR1, RMDN3, BARD1, POM121C, ERCC1, MTFMT, NHLRC3, NIBAN3, RPL3, SPHK2, BCDIN3D, MDH1B,
C18orf21, CLDN7, SFPQ, CASC3, PVRIG, HLA-DQA1, ITGAD, PSMA5, PDGFB, GNAI3, IL13, PRPF3, MACROH2A1, PACRGL, TMEM217, ASXL1, ABHD10, HIVEP3, SUPT6H, LCE3A, FAM9B, FBXO9, ELAVL1, ERCC8, TRIM7,
COL13A1, USP2, BRAP, EIF3H, GLIS2, KMT2D, MYH7B, NDST2, SLFN12L, TOM1L1, VPS13D, TTYH2, OSTF1, TMEM141, SLC25A19, PNLDC1, DORIP1, SANBR, TTF2, LRRC28, MPLKIP, ZNF600, ASPSCR1, ACADL, PSTK,
GEMIN7, UBXN4, CYP1B1, SLC25A20, WNK2, MYRF, SPINK4, EEA1, NEURL4, EXOSC10, RNF2, TBX10, SIRT7, SHARPIN, TRNP1, TPR, TEX2, CERKL, ZC3H6, SHMT2, DUSP18, BORCS8, SLC25A18, CKAP4, LENG1,
TAL2, CLCN2, ZNF879, GNG7, C1QTNF6, KCNC3, ATXN7L3, PUS10, TMEM126B, MBD4, LRRC34, GRHL1, AKR1D1, ZNF236, RBBP8NL, WHAMM, CCR9, CAMK1D, NOL7, INIP, UBLCP1, WDR27, MYH10, RMDN1, TSLP,
TICAM1, LRRC26, RNF135, IGLV2-23, GPR132, DDX28, IL12RB1, DHFR2, PHACTR1, MTMR1, ZCCHC14, PCDH18, RNF4, PCNA, HERC5, ERLIN1, GGCT, POU2F3, PTK2, GJC1, HGSNAT, RAPGEF1, RASAL2, NEK1, INTS8,
RAB11FIP3, ZNF277, WIPF2, NELFA, MARK2, TCN2, ARL4A, MARK3, LIN37, ANKHD1, SLC16A6, VEZF1, UBXN7, KCNAB1, SLAMF8, TEX53, XKRX, PIM1, MVP, ZNF789, CSF3R, MASP2, EMP3, VWCE, QSOX2,
NADSYN1, GAS6, RNF166, OLA1, SMC5, MAD2L1BP, EPAS1, AVPR2, ITGA10, PLPBP, RAB5B, GNB5, ALDH9A1, IGKV1-39, GPR155, RRM2B, RAP1GAP, TGM5, CD200R1L, ULK2, MED7, CLPP, CASP3, VAV3, NDUFAF5,
ANKHD1-EIF4EBP3, THAP1, ETV5, DONSON, NECTIN4, P3R3URF, C19orf38, MATN4, IBA57, PTPN12, ELMOD3, STOX1, RAB24, TSNARE1, ZDHHC23, DOHH, ZNF461, NKAPD1, WDR77, P4HA1, CLDN16, TMEM235, HAUS1, SLC19A2, TNFRSF4,
TSR3, AKIRIN1, SLC41A1, TEKT2, SAMTOR, SLX4, TRAPPC13, PTGR3, KLK1, HVCN1, C6orf120, TMEM63B, CEP128, SCHIP1, GDNF, SLC44A1, SOS2, FAM228B, PAPOLA, HNRNPUL2-BSCL2, ZNF446, C14orf93, TLE5, TNPO1, H2BC11,
CD163L1, ANKRD26, TBKBP1, MCM7, SF3B6, PKP3, TIMM22, CLCN6, FAM187A, LMBRD2, SRPRA, YAF2, ARHGAP19, PRRT4, TRIM14, PTGDR, IKZF1, MIX23, MLPH, IGKV2-28, DENR, SMC6, ATOH8, PAFAH1B1, RPL22,
COX4I1, MAGED1, ZNF790, SH2B1, MSRA, SHCBP1, MCMBP, TMEM107, CRBN, CCDC13, ITGA1, AKAP1, ALG2, GGT1, MLYCD, NFATC4, AKIRIN2, TBC1D8B, TMEM129, ZNF839, RHOQ, UHRF1, TONSL, MAN2A1, EMC10,
PLEKHJ1, LCOR, TEX30, BLM, EEF1AKMT2, RORB, UBD, GTF2E2, ZNF775, ADAM18, AUH, ADAT3, ERRFI1, TBCCD1, CREBRF, UQCC3, AGO3, ETFB, IAH1, UTP20, QTGAL, EFR3A, STC2, ROR1, CACNA1E,
CDK3, CTU1, CYP1A2, C5AR1, FOXP1, NSUN2, STK17A, COL18A1, PBLD, ZMAT1, RAB42, SP3, DBR1, ANAPC4, IFRD2, PGAM1, MEAF6, EMP1, HADH, PTGER2, ACD, ZFYVE27, CREB3L1, MCAT, PRDM8,
LAS1L, MYBPHL, PPP4R4, YIPF7, CD99, UBE2F, CD300LG, PEA15, PKDCC, TLCD3B, DPP9, CFDP1, ZAR1L, ANKAR, ZMYND12, FERRY3, PDCD2, DNAJA2, ZKSCAN7, PLOD3, RTN4R, MRPL42, TRMT1, MSLNL, ALS2,
CHST2, ABCF1, CMPK2, RPL23A, SP110, PNO1, OSMR, SNRNP48, ATPAF2, ZNHIT3, DHRS4, NABP1, CLK2, PYROXD1, MAP3K9, PPP1R3D, ARL6IP5, GPR141, UBE2B, USP8, CYCS, PACSIN3, ANKRD6, CBARP, RAPGEF3,
SPRING, CDC37L1, LIG3, PROKR1, TRAF3IP3, OBI1, COA3, IFNAR1, WDR33, ZNF814, MTX2, RILP, ZNF383, P2RY8, EFCAB5, PAQR8, CHAC1, MSMO1, ME1, GOLGA7, RBPMS, ABI2, CRYM, NUTF2, ECT2,
LENG8, SYCP2, BICRA, PAPSS1, XRCC4, MATN1, GLYR1, ALKBH8, SPAG7, LSM7, LOC112694756, ESAM, BRCA1, SERGEF, RAB11B, LRRC7, ZNF736, ZNF287, PLAGL2, C3orf38, TBC1D22A, CLMN, ZBTB32, INO80B-WBP1, NKAIN4,
TBC1D4, MAGI3, FBXO16, CACNA1C, DEPDC1B, NDUFAF1, QKI, MAFA, RBM14, C2CD5, AP1S3, CRLF2, NDST1, TMEM165, SCRIB, SYT5, SLC67A2, PITX3, SFI1, MAP3K15, DHX40, CCND2, LYPLA1, LHX2, CDH15,
ANKRD52, PRSS27, OCLN, BTBD3, CDKN1A, ARF4, CNEP1R1, TBCD, RPL10, CCDC33, DNMT3B, FLACC1, TIMM17B, PLA2G5, SYCP2L, VXN, TBX6, ANKRD65, HIRA, ANXA4, TXNDC11, PAG1, TP53RK, ADAMTSL1, POU6F2,
MAPKAPK5, PRICKLE1, GPR143, BPTF, OSTM1, DKFZp434P228, DTNA, NCF2, RETREG1, LILRB4, LIAT1, SLC33A2, CD109, ABL2, GFM2, TNS1, UBQLNL, DDX6, CISD1, PTMA, MLLT3, DDX31, PCED1A, DALRD3, SHANK1,
GRAMD1A, NID1, FAM13C, TAF9B, SIT1, RNF19A, ATP13A3, DGKD, EVA1C, IGFLR1, NAALADL1, VCP, PRKAR1A, PLEKHA3, CYP2R1, PIK3R2, PLEKHA7, PLK5, COG5, CNOT9, MLX, FBXL5, NCOA5, ACAT1, EXOG,
DERL2, TMEM238, ZYX, MYO1G, MMP25, ZNF329, ARHGAP24, RUFY2, ZNF155, PELO, PON2, REPS2, KIFC3, SYT12, AAMP, YIPF5, F3, RAB11FIP1, MCFD2, TMEM156, TTL, NKRF, DPH1, AAAS, TSLIG3B,
XKR9, FUBP3, WDHD1, NUP43, ARL10, ESYT2, RPL41, CD300C, XPO5, DZANK1, SH2D3A, ARMC12, ARHGEF40, DDX1, TRIP4, LRRC61, ARPC5L, DTX4, SYT7, MCOLN1, MTAP, GPX8, MCCC1, CNNM4, RPGRIP1L,
KLHDC2, TTC39B, IZUMO4, LACTB, CDK2AP2, ABHD4, SEH1L, GLUL, AMPD2, PLOD1, ZNF233, ACSF3, H2BC3, DEXI, MTRF1L, SMARCC1, TSEN2, AGPAT1, APOC2, C19orf85, GALNT11, LRRC57, ACY1, BAD, C11orf68,
TOP6BL, STX16-NPEPL1, GPR108, RIPK2, ATP6V0D1, ADAMTS16, KCNMB4, KCTD3, SARAF, IFT52, CAST, DBN1, MTX1, PSAT1, RND1, CEBPG, KCTD18, STEAP2, ARMH3, THAP4, ARX, C1orf53, SEC22A, URB2, WAPL,
TRAV1-2, RGS19, ZMAT5, FANCA, POLA2, COQ8A, SLC38A2, TNNC1, TRIB2, TMEM69, RPL10A, ORAI1, NSUN4, CFAP74, ADA, CFAP206, MICALL2, DRAP1, CYLD, PRLR, PACRG, ARID3A, ADGRD1, AK6, AP5M1,
EFNA3, NAPRT, SLC14A1, SNAP23, ZBTB42, RPS16, MBIP, RPL24, FZD6, OSCP1, AMER1, POU6F1, SLC25A4, MSMP, HAUS6, SMIM5, SLC12A5, PTPRT, MCF2L2, HPCA, RUSC2, NUCB1, ALG11, CHERP, NSMF,
NUDT21, IQCN, KBTBD7, IFI6, TIMP1, MAG, FOXD1, PSMD5, WDR45B, C1orf56, SLC25A28, RSL1D1, ZNF559, PYM1, SEC14L2, LHB, HHIP, RGS10, LRP10, ZNF837, ZNF76, EFCAB12, ANXA1, RAD17, CHRNA6

Transcription factor: EBF1 (EBF transcription factor 1)
